Organism: Mus musculus
Source: MSigDB 2026.2.Mm, GO biological process

Members (45):
- Abca2 (ATP-binding cassette, sub-family A member 2)
- Actn3 (actinin alpha 3)
- Aldob (aldolase B, fructose-bisphosphate)
- Amdhd2 (amidohydrolase domain containing 2)
- Apoc1 (apolipoprotein C-I)
- Atp5if1 (ATP synthase inhibitory factor subunit 1)
- Cbfa2t3 (CBFA2/RUNX1 translocation partner 3)
- Ddit4 (DNA-damage-inducible transcript 4)
- Entpd1 (ectonucleoside triphosphate diphosphohydrolase 1)
- Fbp1 (fructose bisphosphatase 1)
- Fis1 (fission, mitochondrial 1)
- Flcn (folliculin)
- Git1 (GIT ArfGAP 1)
- Hdac4 (histone deacetylase 4)
- Hpca (hippocalcin)
- Ier3 (immediate early response 3)
- Lpcat1 (lysophosphatidylcholine acyltransferase 1)
- Lpin1 (lipin 1)
- Mir1a-1 (microRNA 1a-1)
- Mir1a-2 (microRNA 1a-2)
- Mtch2 (mitochondrial carrier 2)
- Myog (myogenin)
- Ncor1 (nuclear receptor co-repressor 1)
- Nupr1 (nuclear protein transcription regulator 1)
- Parp1 (poly (ADP-ribose) polymerase family, member 1)
- Pdgfa (platelet derived growth factor, alpha)
- Pdgfb (platelet derived growth factor subunit B)
- Pfkfb1 (6-phosphofructo-2-kinase/fructose-2,6-biphosphatase 1)
- Pgk1 (phosphoglycerate kinase 1)
- Pid1 (phosphotyrosine interaction domain containing 1)
- Plek (pleckstrin)
- Ppara (peroxisome proliferator activated receptor alpha)
- Ppargc1a (peroxisome proliferative activated receptor, gamma, coactivator 1 alpha)
- Ppp2ca (protein phosphatase 2 (formerly 2A), catalytic subunit, alpha isoform)
- Prkaca (protein kinase, cAMP dependent, catalytic, alpha)
- Prkg1 (protein kinase, cGMP-dependent, type I)
- Rd3 (retinal degeneration 3)
- Sirt4 (sirtuin 4)
- Sirt6 (sirtuin 6)
- Slc4a1 (solute carrier family 4 (anion exchanger), member 1)
- Stat3 (signal transducer and activator of transcription 3)
- Tigar (Trp53 induced glycolysis regulatory phosphatase)
- Trim63 (tripartite motif-containing 63)
- Trp53 (transformation related protein 53)
- Tspo (translocator protein)

Gene list: GOBP_NEGATIVE_REGULATION_OF_PHOSPHORUS_METABOLIC_PROCESS
negative regulation of phosphorus metabolic process
Exact source: GO:0010563
